Transcription factor: DOT1L (DOT1 like histone lysine methyltransferase)
Species: Homo sapiens
Database: ChEA3, ARCHS4 co-expression library
Content: the 300 genes whose expression follows the factor's most closely across public RNA-seq samples

Co-expressed genes (300):
PRRC2A KMT2D MYO9B HCFC1 KMT2B FBRS SRRM2 NFKB2 ATXN2L SRCAP SRC NCOR2 ARHGEF2 REXO1 RAPGEF1 SYMPK CAPN15 SF3A2 TMEM259 CHERP CIC FBRSL1 POM121 ZMIZ2 U2AF2
ILF3 LENG8 PRR12 PIM3 RAVER1 DAZAP1 ACIN1 ZNF598 SUPT6H ERF SREBF2 SF1 PPP6R1 BAG6 FUS NACC1 TRAF1 PCNX3 CLASRP HNRNPUL1 SETD1A DNM2 KDM5C INPPL1 FBXL19
SRRT INTS1 PHRF1 UPF1 SCAF1 GATAD2A SNRNP70 CLUH MAN2B1 MTA1 TNIP1 HNRNPL GIGYF1 ARHGDIA TNRC18 SEC16A GRAMD1A CPSF1 PRKCSH PKD1P1 PRRC2B CSNK1D DCAF15 PLEKHM2 GAK
STRN4 SBNO2 SCRIB CLCN7 TRIM28 INCENP MAZ POLE CARM1 PTPN23 CNOT3 ZNF865 ARFGAP1 SBF1 LMNB2 NDOR1 TAOK2 LONP1 ATN1 ANAPC2 PPIF MLLT6 RAB35 EHD1 CSNK1G2
MAFG RECQL4 KDM6B ZMIZ1 SMG5 AP3D1 VARS1 GCN1 TCF3 OGFR RPTOR EEF2 PPAN-P2RY11 AMPD3 CHMP4B CPSF7 HIRA MAPKAPK2 PPP1R12C ICAM1 WIZ ZNF646 GTPBP1 ABCD1 PBX2
UBR4 KLF16 TTYH3 TRRAP ZNF512B SLC43A3 EIF4G1 SNAPC4 POLD1 MGRN1 SDF4 POM121C MEF2D SART1 MLLT1 DDX11 ZC3H7B MOGS TICAM1 DHX37 ANKRD52 SF3A1 RAI1 ATP13A1 MED15
AHRR PRPF8 SLC4A2 ZNF787 NUP210 MYBBP1A MIDN DUS1L NEURL4 MNMIP1 LMNB1 REPIN1 SH3GL1 CTSZ DENND4B DVL3 ZSWIM8 PIEZO1 GRINA STK11 XAB2 CCAR2 IRAK1 MTA2 CIZ1
ABCC1 SMARCA4 MAFK ATAD3A PKN1 YBX1 NPLOC4 EMILIN2 UBTF PLAUR SEPTIN9 CEBPB RCC2 FSCN1 MBD3 PRPF19 SPHK1 INSIG1 PFKFB3 SEMA6B CHD4 TYK2 KIFC1 ARID1A TBC1D10B
CRTC2 NELFB PPRC1 UBALD1 PLXNB2 THOP1 TONSL AKT1S1 B4GALT5 SZRD1 MAP3K11 TELO2 PPP1R9B GSK3A NRROS CACTIN MDC1 ZDHHC8 TRAF7 BTBD2 KCNN4 SLC15A3 MARK2 KHSRP SLC7A1
LIMK1 IL1B ATXN7L3 TNPO2 HIVEP3 GANAB BAZ2A ABTB2 TRIP10 PPARD PABPC4 SLC16A3 RABL6 NOP9 PFKL FMNL3 MED25 BOP1 TAF15 RNF40 CHTF18 CD68 HUWE1 CAD TRAF3
MSC SOCS3 UBA1 ZSWIM4 SFPQ NSD2 SYNGAP1 TAF1C DHX38 EDC4 POLRMT NUP62 MAP7D1 MED12 MAP2K7 SPEN ARHGEF11 BRD2 RAB7B TGFB1 VPS37C AKAP8L GGA3 OCSTAMP RTEL1
EPN1 MAN2C1 AP1B1 LAMP1 CD276 GRN SKP1 POLR2A IL1RN LARP1 LRFN4 TMEM63B SUGP2 PLCB3 HNRNPUL2-BSCL2 SRF MAP2K2 PES1 SKI TBC1D9B IER3 ELF4 CRAMP1 METRNL NCLN
